# ZNF398 (zinc finger protein 398)

Organism: Homo sapiens
Source: ChEA3 tissue library, cervix
Content: genes co-expressed with the factor in samples of this tissue

Co-expressed genes (300):
POGK, POFUT3, ZNF507, MKRN2OS, NUDT13, RP11-210N13.1, ACSBG2, ZBED8, SLC10A5, APOBEC2, MCM9, ZNF740, RBM12B, AMER1, CCT6A3P, NEU3, RNF169, ZSCAN20, POLR1B, ZSCAN12, RPL7L1P3, TEX2, CHML, S100G, LOXL3,
ZFP62, CBX3P3, PUS7L, SPATA12, ZBTB35, PTCD2, OTULIN, CNTF, RORC, RP11-278C7.2, C11orf16, RP5-1065J22.4, ZBED5, KLHL11, ZNF324B, ZNF300, CRYZP1, RP11-627K11.3, DMTF1, ZNF248, CEP295, ZBTB5, ICE1, REV1, OTUD3,
SORBS2, MLH3, TUBB8P1, AUNIP, ASB14, MEGF11, PTCD3, DDX11L1, RTL10, ZNF623, HSD17B1, VWDE, KIF24, RHEBP3, ZNF180, RBM28, B4GALNT2, SP7, HSP90B2P, ZSCAN29, RP11-62C3.8, RPL7P46, ETAA1, ZKSCAN8, NSD1,
ZNF587B, EIF3FP1, UMPS, TARBP1, RP11-420B22.2, LENEP, RGPD8, ANKRD29, LINC02693, EXOSC2, RP11-532F6.2, ZNF239, SCO1, RP11-163E9.1, ZBTB14, RP11-108A14.2, TLL1, ANAPC5, SETD6, RBAK, ZNF252P, AC024560.3, PHF3, CTPS2, TRIM27,
IMMP1LP1, NFX1, CTC-412M14.5, SRD5A1, FTH1P24, PLD4, ALG10B, RP11-203I2.2, POLR1A, KATNBL1P3, DRC2, LHX4, ANAPC1, NR2C2, INVS, ZNF767P, RP11-1070B7.3, PDE10A, AC083875.2, RP11-241M13.2, GCFC2, MRRF, PANK3, LINGO4, SPATA31H1,
AHCTF1, ITM2BP1, ACOT8, ZNF852, TUBG1P, PLEKHA8, UQCC1, SACS, MRE11, RPEP3, RP11-157L3.9, ZNF343, DNA2, RP11-578F21.1, ZNF451, ZNF445, METTL3, ZNF37A, RP11-227D13.2, RMP64, HNRNPA3P11, ZNF780A, OR7E100P, TOR1AIP2, WDR35,
TTI1, DDX31, GOSR2, LRPPRC, RBM12, TRIM35, SMIM18, USP24, PTPN4, NFXL1, ASPM, ZNF749, PPARGC1B, RANBP2, CEP97, RP11-483M24.2, RCOR3, CTAGE7P, MCM8, RGR, MSH6, ZNF638, RPL7L1P12, TASOR2, PDCD2,
RP11-106D4.3, ARID2, VPS4A, RP11-192M23.1, CENPF, WASH5P, CPSF6, ZSCAN9, ZBTB40, IL17RB, NAPEPLD, TUBB4BP2, CBX5P1, NAA25, RP11-107K17.2, TCERG1, RP11-252I14.1, LETMD1, SPICE1, LIG3, ANKRD20A8P, POM121L14P, TENT5A, RP11-56B16.1, AC013267.1,
FANCB, ALMS1, ZNF202, ZNF678, FAM185A, MBLAC2, DCAF13P3, CTC-422A18.2, VPS13A, XPO5, MRPS30, TIGD1, AC006028.11, PMS2P3, HEMK2, PRR14L, PDE4D, ZNF189, RNF138P1, TMTC4, PMS2, CCT6A2P, GAPVD1, WDR33, RP3-477O4.5,
SIK2, ZNF415P1, ZIC5, WEE1, RP11-1110J8.1, RLIM, SLC35G1, UBR5, USP45, MGA, KIAA0753, COX11, ECPAS, TAF1D, FBXO9, RP11-597M17.3, C1GALT1P1, RP11-777B9.1, RP11-339B21.8, EFHC1, ZNF641, ATR, BRWD1, DNM1L, ZBTB26,
RP11-573D15.1, ANKRD36, POLR3A, RP11-18B3.3, MAPK14, COG8, RABEP1, NTAN1P2, USP34, CEP350, CCNJP2, DHX15, PSMG4, GTF3C4, TCFL5, NUP155, ENTPD4, SLC22A23, PRKDC, CHD6, TEX56P, ZBTB24, HOMEZ, AL356585.1, AL356585.2,
DDX18P1, PTPDC1, ZNF594, AMIGO1, ZNF195, XPO4, PIK3C2A, HSPA8P3, BTAF1, DENND11, USH2A, RP11-214J9.1, RP11-556O9.4, DIDO1, RPL7P17, RP11-477E3.2, TAS2R50, CSRNP2, GSTZ1, ZNF81, XRCC2, PAXIP1, CEP152, ZNF544, RP11-619A10.1
